protein autoubiquitination (GO:0051865)
Drosophila melanogaster, FlyEnrichr library GO Biological Process 2018

Set type: genes annotated to a Gene Ontology biological process

Genes (15):
- CG12099 (uncharacterized protein)
- CG7694 (uncharacterized protein)
- CG8419 (uncharacterized protein)
- dbo (diablo)
- Diap1 (Death-associated inhibitor of apoptosis 1)
- Herc4 (HECT and RLD domain containing E3 ubiquitin ligase 4)
- Iru (Iruka)
- Keap1 (Keap1)
- KLHL18 (Kelch like family member 18)
- msl-2 (male-specific lethal 2)
- park (parkin)
- qin (qin)
- rdx (roadkill)
- Rnf11 (Ring finger protein 11)
- Ubr3 (Ubr3 ubiquitin ligase)
